Organism: Homo sapiens
Source: Harmonizome dataset GWAS Catalog SNP-Phenotype Associations
Set type: phenotype
Association: gene-phenotype associations by manual GWAS curation
Measurement: genetic association by data aggregation from genome-wide association and other genetic association studies

Genes (43):
ZPR1 GCKR TBL2 DOCK7 SUGP1 APOB FADS1 GALNT2 DSCAML1 LPL APOA5 APOC1 AFF1 LOC102724766 BUD13 LOC101928448 TIMD4 BAZ1B R3HDM2 CETP DOK7 AKR1C4 JMJD1C FRMD5 CAPN3
PCIF1 MLXIPL LOC101929615 TYW1B PEPD DNAH17 SIK3 DLGAP2 CCR6 MPP3 SNX17 MET PDXDC1 XKR6 PLA2G6 CTF2P ZNF101 ALDH2

Gene list: Triglycerides
disease cluster belonging to disease group metabolic (Genetic Association Database)
Link: https://www.ebi.ac.uk/gwas/search?query=Triglycerides
